Phenotype: abnormally arrested meiosis
Species: Schizosaccharomyces pombe
Database: PomBase single-locus phenotype annotations
Description: A cellular process phenotype in which one or both meiotic nuclear division(s) is arrested under conditions where arrest does not normally occur.
Identifier: FYPO:0000475
Synonyms: abnormally arrested meiotic nuclear division; meiotic cell cycle arrest in M phase
Parent terms: is a abnormally arrested meiotic cell cycle
Child terms with annotated genes: abnormally arrested meiosis I (4)

Genes whose perturbation gives this phenotype (2):
- mat2-Pi (silenced P-specific polypeptide Pi): mei1- (unknown, Not assayed or wild type, microscopy) PMID:3861929
- mei3 (meiosis inducing protein Mei3;protein Mei3): mei3- (unknown, Not assayed or wild type, microscopy) PMID:3861929

Further genes annotated to more specific terms (4):
- cdt2 (WD repeat protein Cdt2)
- mei4 (DNA-binding forkhead transcription factor, meiotic Mei4)
- mes1 (protein Mes1)
- top2 (DNA topoisomerase II)
